Relations of Homo sapiens EEPD1 in MSigDB transcription factor motif sets, through Pathway Commons

EEPD1 has its expression controlled by HNF1A; LEF1.